Set: presynaptic membrane
Species: Homo sapiens
Database: Harmonizome dataset GO Cellular Component Annotations 2015
Description: A specialized area of membrane of the axon terminal that faces the plasma membrane of the neuron or muscle fiber with which the axon terminal establishes a synaptic junction; many synaptic junctions exhibit structural presynaptic characteristics, such as conical, electron-dense internal protrusions, that distinguish it from the remainder of the axon plasma membrane. (Gene Ontology, GO_0042734)
Link: http://amigo.geneontology.org/amigo/term/GO:0042734
Set type: cellular component

Genes (57):
- ADGRL1 (adhesion G protein-coupled receptor L1)
- ADORA1 (adenosine A1 receptor)
- CADPS2 (calcium dependent secretion activator 2)
- CAMK2A (calcium/calmodulin dependent protein kinase II alpha)
- CASK (calcium/calmodulin dependent serine protein kinase)
- CNTNAP4 (contactin associated protein family member 4)
- DENND1A (DENN domain containing 1A)
- ERC1 (ELKS/RAB6-interacting/CAST family member 1)
- ERC2 (ELKS/RAB6-interacting/CAST family member 2)
- FBXO45 (F-box protein 45)
- FOSL1 (FOS like 1, AP-1 transcription factor subunit)
- GABBR1 (gamma-aminobutyric acid type B receptor subunit 1)
- GAD2 (glutamate decarboxylase 2)
- GPER1 (G protein-coupled estrogen receptor 1)
- GRIK1 (glutamate ionotropic receptor kainate type subunit 1)
- GRIK2 (glutamate ionotropic receptor kainate type subunit 2)
- GRIK3 (glutamate ionotropic receptor kainate type subunit 3)
- GRIK4 (glutamate ionotropic receptor kainate type subunit 4)
- GRIK5 (glutamate ionotropic receptor kainate type subunit 5)
- GRIN2A (glutamate ionotropic receptor NMDA type subunit 2A)
- GRM2 (glutamate metabotropic receptor 2)
- GRM3 (glutamate metabotropic receptor 3)
- GRM4 (glutamate metabotropic receptor 4)
- GRM6 (glutamate metabotropic receptor 6)
- GRM7 (glutamate metabotropic receptor 7)
- GRM8 (glutamate metabotropic receptor 8)
- KCNA1 (potassium voltage-gated channel subfamily A member 1)
- KCNA2 (potassium voltage-gated channel subfamily A member 2)
- KCNC2 (potassium voltage-gated channel subfamily C member 2)
- KCTD12 (potassium channel tetramerization domain containing 12)
- KCTD16 (potassium channel tetramerization domain containing 16)
- KCTD8 (potassium channel tetramerization domain containing 8)
- L1CAM (L1 cell adhesion molecule)
- LRFN3 (leucine rich repeat and fibronectin type III domain containing 3)
- LRRC4B (leucine rich repeat containing 4B)
- MPP4 (MAGUK p55 scaffold protein 4)
- NECTIN1 (nectin cell adhesion molecule 1)
- NLGN2 (neuroligin 2)
- NPTN (neuroplastin)
- NRXN1 (neurexin 1)
- P2RX2 (purinergic receptor P2X 2)
- PCDH8 (protocadherin 8)
- PDE2A (phosphodiesterase 2A)
- PI4K2A (phosphatidylinositol 4-kinase type 2 alpha)
- PICALM (phosphatidylinositol binding clathrin assembly protein)
- PICK1 (protein interacting with PRKCA 1)
- RIMS1 (regulating synaptic membrane exocytosis 1)
- RIMS2 (regulating synaptic membrane exocytosis 2)
- SCRIB (scribble planar cell polarity protein)
- SNAP25 (synaptosome associated protein 25)
- SNCAIP (synuclein alpha interacting protein)
- SNPH (syntaphilin)
- SYP (synaptophysin)
- SYT1 (synaptotagmin 1)
- UNC13A (unc-13 homolog A)
- UNC13C (unc-13 homolog C)
- ZNRF2 (zinc and ring finger 2)
